# ZNF519 (zinc finger protein 519)

Organism: Homo sapiens
Source: ChEA3 tissue library, retina
Content: genes co-expressed with the factor in samples of this tissue

Co-expressed genes (300):
SHISA9, AL023806.1, PARP15, FAM47E, L2HGDH, ZNF670-ZNF695, MYLK3, ZNF571, ANKRD36BP2, CYSLTR1, RP11-153M7.3, CFAP92, HHLA2, VNN3P, REL, CCDC122, TMEM212, TMEM182, KCNJ15, TOGARAM2, MTRFR, SPTLC3, APOL4, CFAP54, ALG11,
XAF1, MUC3A, SLC9A4, CYB5R4, LINC02898, ATP5F1AP10, GBP4, ZNF675, SCGB3A2, LIMS3, ZSCAN30, ORC4, CFAP69, GNRHR2, HYAL4, WFDC11, SHC4, REXO1L1P, GRAMD4P3, EPB41L4A, ZC3H11D, SCIMP, RP11-159F24.2, SPINK1, FBXO15,
TIGIT, KCNJ6, ABCC9, CCDC144A, MUC4, NFX1, WTIP, MTND2P13, DNAH3, AC009299.4, GALR1, MYORG, GOLGA2P11, POTEB, ACSM2A, CMSS1, WDPCP, HELB, PTPRC, TMC2, HNRNPA1P54, FCRL5, MTCO3P31, POU2AF1, ERVW-1,
ANKRD20A19P, RP11-574M7.1, OLA1P3, GSTO2, CORIN, C12orf76, ACSM2B, OPHN1, PIK3C2G, C4orf36, HERC2P8, SULT1B1, C16orf54, ANKLE1, GIMAP1, KLRD1, CDC20B, CCDC169, TPH2, HERC2P5, KLHL33, RP11-504P24.3, HHLA1, KCNMB1, MORC4,
MTND5P32, ZNF383, ACKR2, DYNAP, PMM2, CCDC125, PPIAL4G, SPC25, MX2, MGAT4C, RP11-1217F2.17, FAM228B, ADH4, RP11-74M13.4, CHMP1B2P, CYP46A1, ZNF773, POTEC, FSIP2, PCDHA4, AC079753.4, NCKAP1L, OR11A1, GRIN2B, S100A7A,
ALPK1, STK33, RP11-566K19.12, ABHD12B, ATP9B, ASB3, COG6, CCDC30, VWA3B, LST1, NECTIN4-AS1, ABCC13, INO80C, CD1A, TRPV3, FIRRM, SLC35E3, MAB21L3, SLFN12L, GYG2P1, RP11-307A17.2, NAALADL2, GSTM2, SPATA31D1, PNLIPRP1,
RP11-526A4.1, MYOM3, PDE11A, EFHC1, FGF13, GABRP, FBXL2, ZNF506, CTC-281F24.3, RAET1M, MYO1F, OR7A5, OR4A14P, UTS2B, RP11-536C10.3, C4BPB, SLC19A3, FOXL2NB, CCDC144BP, AKR1B15, LCLAT1, ASTN2, ADAM29, PPP5D1P, OR7A17,
AL596220.1, ERICH3, SIGLEC10, ADGRE2, CACNB4, FBXO24, AC073065.3, LILRA5, SFT2D2, SCIN, KYNU, PLA2G7, PLEKHD1, C10orf53, IFIT2, KLF8, ANKRD26P1, IQCF3, NXNL2, TNFRSF9, FAR2P1, ADAM32, CASP10, TEX9, MACC1,
ITGAM, CYB5R5, TPM4P1, ITGAD, RPL3L, CPN2, C5AR1, MS4A2, SIGLEC8, HLA-L, TCAF2, WHAMMP2, PRLHR, RP11-455G16.1, CHST12, SRD5A1, GLIPR1L2, CYP3A5, GPR82, ZKSCAN3, TPTEP1, MTND5P11, AL138479.3, LRTOMT, NPAP1,
HTN1, RGS13, AP4S1, DNAH12, TAC4, PGBD2, FRK, GAPT, SPATA6L, RPL39L, CIBAR2, UGT2B15, SEC14L6, ODF2L, MTCO3P13, SLC14A2, TBC1D8B, OLR1, CLEC4E, WHAMMP3, IGFL2, ADAMTS4, KCNV1, MTCO1P1, ANKRD20A8P,
CLLU1, CTC-258N23.3, PGM5P2, TMPRSS11BNL, KPNA5, CLN5, INTU, RP11-551L14.4, CACNA1A, ZNF44, ANKRD20A3P, FTO, TDRD12, CYP2C9, NADSYN1, ZNF585B, THUMPD1, FCAR, CHST6, HYKK, RP4-771M4.2, GAB3, GYPA, ARHGAP15, CALB1,
FAM169BP, ITK, CTB-167G5.6, SUCLG2P4, SHISAL2A, TMEM236, MUC12, KIF6, RPS6KA5, ABO, RP5-1000K24.2, FAM221A, KATNAL2, SLC11A1, ADGRG4, SLC16A7, FUT2, CFAP251, KIR3DX1, LDHAL6CP, ZNF562, ZNF471, NPB, HLA-DQA1, LILRB4
